Organism: Rattus norvegicus
Source: miRDB v6.0
Method: targets predicted by MirTarget, scored from 50 to 100; a score above 80 is most likely real

Predicted targets, score 80 to 90 (12):
- Ankrd6 (ankyrin repeat domain 6)
- Cfap36 (cilia and flagella associated protein 36)
- Gja3 (gap junction protein, alpha 3)
- Fign (fidgetin, microtubule severing factor)
- Bag4 (BAG cochaperone 4)
- Ing3 (inhibitor of growth family, member 3)
- C8h11orf87 (similar to human chromosome 11 open reading frame 87)
- Mark1 (microtubule affinity regulating kinase 1)
- Kidins220 (kinase D-interacting substrate 220)
- Gatm (glycine amidinotransferase)
- 9330159F19Rikl (RIKEN cDNA 9330159F19 gene like)
- Pim3 (Pim-3 proto-oncogene, serine/threonine kinase)

Predicted targets, score 90 to 100 (4):
- Ankrd40 (ankyrin repeat domain 40)
- Pprc1 (PPARG related coactivator 1)
- Ttc17 (tetratricopeptide repeat domain 17)
- Unc5c (unc-5 netrin receptor C)

microRNA: rno-miR-582-3p
